Elizabethkingia meningoseptica: curated Gene Ontology annotations
Source: UniProt-GOA
Evidence codes: EXP inferred from experiment; IDA direct assay; ISS sequence or structural similarity

3',3'-cyclic GMP-AMP synthase activity (molecular function, GO:0140701)
- cdnE01 (Cyclic dipurine nucleotide synthase): enables, IDA PMID:30787435

FAD binding (molecular function, GO:0071949)
- ohyA (Oleate hydratase): enables, ISS

alkaline phosphatase activity (molecular function, GO:0004035)
- pafA (Alkaline phosphatase PafA): enables, IDA PMID:11577161

aminopeptidase activity (molecular function, GO:0004177)
- fpaP (Proline iminopeptidase): enables, EXP PMID:8951032

beta-lactamase activity (molecular function, GO:0008800)
- blaB7 (Metallo-beta-lactamase type 2): enables, ISS
- blaB4 (Metallo-beta-lactamase type 2): enables, ISS
- blaB2 (Metallo-beta-lactamase type 2): enables, ISS
- blaB5 (Metallo-beta-lactamase type 2): enables, ISS
- blaB6 (Metallo-beta-lactamase type 2): enables, ISS
- blaB1 (Metallo-beta-lactamase type 2): enables, IDA PMID:9576862
- blaB3 (Metallo-beta-lactamase type 2): enables, ISS
- blaB8 (Metallo-beta-lactamase type 2): enables, ISS

carbohydrate phosphatase activity (molecular function, GO:0019203)
- pafA: enables, IDA PMID:11577161

diadenylate cyclase activity (molecular function, GO:0106408)
- cdnE01: enables, EXP PMID:30787435

diguanylate cyclase activity (molecular function, GO:0052621)
- cdnE01: enables, EXP PMID:30787435

fatty acid binding (molecular function, GO:0005504)
- ohyA: enables, IDA PMID:19465645

glucose-1-phosphatase activity (molecular function, GO:0008877)
- pafA: enables, IDA PMID:11577161

glucose-6-phosphatase activity (molecular function, GO:0004346)
- pafA: enables, IDA PMID:11577161

metal ion binding (molecular function, GO:0046872)
- pafA: enables, ISS

oleate hydratase activity (molecular function, GO:0050151)
- ohyA: enables, IDA PMID:19465645; enables, EXP PMID:26077980

sugar-phosphatase activity (molecular function, GO:0050308)
- pafA: enables, IDA PMID:11577161

zinc ion binding (molecular function, GO:0008270)
- pafA: enables, ISS
- blaB1: enables, IDA PMID:12684522

antibiotic catabolic process (biological process, GO:0017001)
- blaB1: involved in, IDA PMID:9576862

fatty acid metabolic process (biological process, GO:0006631)
- ohyA: involved in, IDA PMID:19465645

response to fatty acid (biological process, GO:0070542)
- ohyA: involved in, IDA PMID:19465645

periplasmic space (cellular component, GO:0042597)
- pafA: located in, IDA PMID:11577161
